Plagl2 (pleiomorphic adenoma gene-like 2)
Mus musculus, RegNetwork

Targets (6):
- Dmrtc2 (doublesex and mab-3 related transcription factor like family C2)
- Igf2 (insulin-like growth factor 2)
- Pias1 (protein inhibitor of activated STAT 1)
- Pias2 (protein inhibitor of activated STAT 2)
- Pias4 (protein inhibitor of activated STAT 4)
- Sftpc (surfactant associated protein C)
